microRNA set: DCAF16
Species: Homo sapiens
Database: miEAA, miRTarBase mature

microRNAs (59):
- hsa-miR-1207-3p
- hsa-miR-7162-5p
- hsa-miR-3135b
- hsa-miR-6858-3p
- hsa-miR-593-3p
- hsa-miR-4718
- hsa-miR-4731-5p
- hsa-miR-516a-3p
- hsa-miR-6739-5p
- hsa-miR-1537-5p
- hsa-miR-320e
- hsa-miR-4667-5p
- hsa-miR-575
- hsa-miR-548c-3p
- hsa-miR-3613-3p
- hsa-miR-1295b-3p
- hsa-miR-7856-5p
- hsa-miR-500b-3p
- hsa-miR-216b-5p
- hsa-miR-6780b-5p
- hsa-miR-6895-3p
- hsa-miR-516b-3p
- hsa-miR-4775
- hsa-miR-4271
- hsa-miR-3674
- hsa-miR-124-3p
- hsa-miR-29b-2-5p
- hsa-miR-26b-5p
- hsa-miR-506-5p
- hsa-miR-6069
- hsa-miR-4421
- hsa-miR-4684-5p
- hsa-miR-590-3p
- hsa-miR-4430
- hsa-miR-3652
- hsa-miR-215-3p
- hsa-miR-6818-3p
- hsa-miR-4700-5p
- hsa-miR-4999-5p
- hsa-miR-6733-5p
- hsa-miR-8089
- hsa-miR-5699-3p
- hsa-miR-3153
- hsa-miR-6879-3p
- hsa-miR-216a-5p
- hsa-miR-339-5p
- hsa-miR-4676-5p
- hsa-miR-186-5p
- hsa-miR-892c-5p
- hsa-miR-4480
- hsa-miR-6773-3p
- hsa-miR-22-3p
- hsa-miR-624-5p
- hsa-miR-5693
- hsa-miR-2110
- hsa-miR-1244
- hsa-miR-92a-3p
- hsa-miR-4725-3p
- hsa-miR-299-5p
